microRNA set: Highly expressed in Lipocyte
Species: Rattus norvegicus
Database: miEAA, Cellular miRNAome Highly expressed mature

microRNAs (11):
- rno-let-7c-5p
- rno-let-7f-5p
- rno-miR-100-5p
- rno-miR-10a-5p
- rno-miR-127-3p
- rno-miR-143-3p
- rno-miR-21-5p
- rno-miR-22-3p
- rno-miR-27a-3p
- rno-miR-92a-3p
- rno-miR-99b-5p
